Organism: Rattus norvegicus
Source: Gene Ontology annotations
Aspect: biological process
Evidence codes: IEA electronic annotation; ISO sequence orthology

Genes annotated directly (5):
- Cldn19 (claudin 19): involved in, IEA; ISO
- Cldn3 (claudin 3): involved in, IEA; ISO
- Actg1l1 (actin, gamma 1 like 1): involved in, ISO
- Actg1 (actin, gamma 1): involved in, ISO
- Actb (actin, beta): involved in, ISO

GO term: regulation of transepithelial transport
Any process that modulates the frequency, rate or extent of transepithelial transport.
Identifier: GO:0150111
Parent terms: is a regulation of transport
Regulates: regulates transepithelial transport
